DUXAP9-206
Homo sapiens, LncTarD

Positively regulated targets (2):
- CBLB (Cbl proto-oncogene B): Non-small cell lung cancer, interact with protein, prognosis;cell proliferation(+);cell migration(+);EGFR signaling pathway(+); PMID 30515972
- EGFR (epidermal growth factor receptor): Non-small cell lung cancer, prognosis;cell proliferation(+);cell migration(+);EGFR signaling pathway(+); PMID 30515972
